Chromosome 6 monosomy 6q
Homo sapiens, Enrichr library Rare Diseases AutoRIF ARCHS4 Predictions

Set type: genes associated with a disease
Resource: https://amp.pharm.mssm.edu/geneshot/

Genes (200):
FRYL, SVIL, RALGAPA1, UBR1, MAP3K2, FXR1, CH17-472G23.4, DDHD1, ZEB2, SP3, VPS13A, HELZ, LPP, RNF150, SPG11, TLE4, RNF169, LRRFIP2, USP53, PHIP, FOXN3, MSL2, RALGAPB, SOS1, AHNAK,
BCLAF1, VPS13B, TEAD1, UBR3, AC013461.1, SOCS5, MARF1, EIF4G3, LCOR, NSD1, NF1, ARID2, PHC3, GPATCH2L, MYO9A, ZNF621, ZMYM2, SACS, USF3, ADAMTS1, TMEM131, TRIM33, OTUD4, TIGD1, ZKSCAN8,
NUFIP2, HECTD1, ZNF451, SLC38A2, SAMD4A, ALPK2, CEP350, SOS2, ZC3H11A, DYRK1A, GSK3B, CLASP1, PIKFYVE, KPNA4, WDFY3, WNK1, EPG5, SMG1, IREB2, CHD1, BLTP1, PKD2, DDX3X, SPAG9, OGT,
PTPN14, NBPF10, JMJD1C, VPS13C, BMPR2, FNDC3B, USP13, ZYG11B, CHD6, TRIO, ERBIN, ROCK1, PCM1, AKAP13, KIF5B, NHLRC2, DICER1, TASOR2, NR2C2, MIB1, SCAF8, MEF2A, UBR4, ZBED6, PIK3C2A,
PPP2R3A, MGA, PRDM2, DMXL1, KMT2C, HERC1, HIVEP1, WDR26, ELK4, HIPK3, RABGAP1, CFL2, RICTOR, ERCC6, UBR5, RFX7, SHPRH, ZNF280D, CHD7, CCDC14, BRAF, NIPBL, TOP2B, POGZ, CITED2,
UTRN, PIAS2, RASA1, ARID1A, EP300, NRIP1, ARFGEF1, HAPSTR1, DNAJC10, UHRF2, TCF4, DENND6A, LMO7, ROCK2, SMAD4, CDK6, TANC2, SLC4A7, TNKS2, ATAD2B, CEP170, DST, MYCBP2, SYPL2, MED13,
BIRC6, HUWE1, PPP1R12A, FNDC3A, RANBP2, ATP2B4, FRY, REV3L, KDM3A, SETD2, SLC25A36, RGPD6, DDX17, USP47, ARID1B, TRIP12, TAOK1, ZNF644, SF3B1, RIC1, SLMAP, UBN2, KIF13A, MYLK, YLPM1,
SFPQ, ZMIZ1, STXBP5, NIN, FAM13B, NFAT5, CREBBP, ZFP91, TMEM182, ZNF518B, KAT6A, PPM1A, RREB1, MACF1, STAG1, MED13L, FYCO1, USP34, OGA, KMT2A, AFF4, USP24, PCNX1, CHD2, ZBTB37
